Phenotype: chemical compound accumulation: increased (polyphosphate)
Species: Saccharomyces cerevisiae S288C
Database: Saccharomyces Genome Database phenotype annotations
Parent terms: is a chemical compound accumulation: increased

Genes whose perturbation gives this phenotype (12):
- PPN1 (endopolyphosphatase): null, classical genetics, increase in the levels of polyphosphate relative to wt PMID:37574219; null, classical genetics, exhibit elevated inorganic polyphosphate accumulation PMID:40291979; null, classical genetics, exhibit elevated inorganic polyphosphate accumulation and increase in polyP chain length; a ppn1-Δ v PMID:40291979
- PHO80 (Pho80p): null, classical genetics, 6-fold increase in the levels of polyphosphate relative to wt PMID:37574219
- VTC4 (Vtc4p): unspecified, classical genetics, 20% increase in cellular PolyP content PMID:37066886
- CCR4 (CCR4-NOT core exoribonuclease subunit CCR4): null, classical genetics, >50% increase in inorganic polyphosphate accumulation PMID:40291979
- PPX1 (exopolyphosphatase): null, classical genetics, increase in the levels of polyphosphate relative to wt PMID:37574219
- DDP1 (polyphosphatase DDP1): null, classical genetics, exhibit elevated inorganic polyphosphate accumulation PMID:40291979
- VIP1 (inositol polyphosphate kinase VIP1): null, classical genetics, exhibit elevated inorganic polyphosphate accumulation and increase in polyP chain length; a vip1-Δ p PMID:40291979
- PHO3 (acid phosphatase PHO3): null, classical genetics, ~2-fold increase in the content of high molecular alkali-soluble polyphosphate PMID:37068877
- VTC5 (Vtc5p): overexpression, classical genetics, polyphosphate content increased by 3.5-fold relative to wt; increase is dependent on the catalytic a PMID:27587415; overexpression, classical genetics, 2-fold increase in the levels of polyphosphate relative to wt PMID:37574219
- BGL2 (glucan 1,3-beta-glucosidase): null, classical genetics, ~2-fold increase in the content of high molecular alkali-soluble polyphosphate PMID:37068877
- PHO8 (alkaline phosphatase PHO8): null, classical genetics PMID:27829585
- ECM33 (Ecm33p): null, classical genetics, >50% increase in inorganic polyphosphate accumulation PMID:40291979
